# Evolocumab Mechanism

Organism: Homo sapiens
Source: miEAA, miRPathDB WikiPathways mature

microRNAs (1):
hsa-miR-7851-3p
